GO term: phosphorus-oxygen lyase activity
Species: Homo sapiens
Database: Gene Ontology annotations
Description: Catalysis of the cleavage of a phosphorus-oxygen bond by other means than by hydrolysis or oxidation, or conversely adding a group to a double bond.
Identifier: GO:0016849
Parent terms: is a lyase activity
Child terms with annotated genes: tRNA-intron lyase activity (2); adenylate cyclase activity (11); guanylate cyclase activity (9); ribonuclease A activity (4); ribonuclease T2 activity (1); FAD-AMP lyase (cyclizing) activity (1); cytidylate cyclase activity (1); cyclic pyranopterin monophosphate synthase activity (1)
Aspect: molecular function
Evidence codes: IEA electronic annotation

Genes annotated directly: enables, IEA (19):
- ADCY1 (adenylate cyclase 1)
- ADCY2 (adenylate cyclase 2)
- ADCY3 (adenylate cyclase 3)
- ADCY4 (adenylate cyclase 4)
- ADCY5 (adenylate cyclase 5)
- ADCY6 (adenylate cyclase 6)
- ADCY7 (adenylate cyclase 7)
- ADCY8 (adenylate cyclase 8)
- ADCY9 (adenylate cyclase 9)
- CD38 (CD38 molecule)
- GUCY1A1 (guanylate cyclase 1 soluble subunit alpha 1)
- GUCY1A2 (guanylate cyclase 1 soluble subunit alpha 2)
- GUCY1B1 (guanylate cyclase 1 soluble subunit beta 1)
- GUCY1B2 (guanylate cyclase 1 soluble subunit beta 2 (pseudogene))
- GUCY2C (guanylate cyclase 2C)
- GUCY2D (guanylate cyclase 2D, retinal)
- GUCY2F (guanylate cyclase 2F, retinal)
- NPR1 (natriuretic peptide receptor 1)
- NPR2 (natriuretic peptide receptor 2)

Further genes annotated to more specific terms (10):
- RNASE4 (ribonuclease A family member 4)
- TSEN34 (tRNA splicing endonuclease subunit 34)
- RNASET2 (ribonuclease T2)
- ADCY10 (adenylate cyclase 10)
- RNASE1 (ribonuclease A family member 1, pancreatic)
- RNASE2 (ribonuclease A family member 2)
- TKFC (triokinase and FMN cyclase)
- TSEN2 (tRNA splicing endonuclease subunit 2)
- MOCS1 (molybdenum cofactor synthesis 1)
- RNASE8 (ribonuclease A family member 8)
